MLST8
Homo sapiens, miEAA, NPInter mature

microRNAs (11):
hsa-miR-151a-3p, hsa-miR-151b, hsa-miR-185-3p, hsa-miR-219a-5p, hsa-miR-28-3p, hsa-miR-296-3p, hsa-miR-3139, hsa-miR-613, hsa-miR-637, hsa-miR-652-3p, hsa-miR-708-3p
